Cardiomegaly
Homo sapiens, DisGeNET, all sources

UMLS: C0018800
Class: Finding

Score 0.3 or more (82):
- EDN1 (endothelin 1)
- NOS3 (nitric oxide synthase 3)
- AGT (angiotensinogen)
- ATP2A2 (ATPase sarcoplasmic/endoplasmic reticulum Ca2+ transporting 2)
- CAV1 (caveolin 1)
- CYP1B1 (cytochrome P450 family 1 subfamily B member 1)
- FGF2 (fibroblast growth factor 2)
- GSK3B (glycogen synthase kinase 3 beta)
- IL1B (interleukin 1 beta)
- NPPA (natriuretic peptide A)
- NPPB (natriuretic peptide B)
- PPARD (peroxisome proliferator activated receptor delta)
- PRKCA (protein kinase C alpha)
- PRKCB (protein kinase C beta)
- HAND2 (heart and neural crest derivatives expressed 2)
- MFN2 (mitofusin 2)
- SIRT6 (sirtuin 6)
- MYBPC3 (myosin binding protein C3)
- HTR2B (5-hydroxytryptamine receptor 2B)
- IL18 (interleukin 18)
- PPARA (peroxisome proliferator activated receptor alpha)
- RRAD (RRAD, Ras related glycolysis inhibitor and calcium channel regulator)
- TNNT2 (troponin T2, cardiac type)
- AOC1 (amine oxidase copper containing 1)
- ADRA1B (adrenoceptor alpha 1B)
- ADRA2A (adrenoceptor alpha 2A)
- ADRA2C (adrenoceptor alpha 2C)
- GRK2 (G protein-coupled receptor kinase 2)
- AHR (aryl hydrocarbon receptor)
- AKT1 (AKT serine/threonine kinase 1)
- CAV3 (caveolin 3)
- CCND2 (cyclin D2)
- CPT1B (carnitine palmitoyltransferase 1B)
- NKX2-5 (NK2 homeobox 5)
- CTF1 (cardiotrophin 1)
- CYP1A1 (cytochrome P450 family 1 subfamily A member 1)
- CYP2E1 (cytochrome P450 family 2 subfamily E member 1)
- DMD (dystrophin)
- FHL2 (four and a half LIM domains 2)
- GAS6 (growth arrest specific 6)
- GATA4 (GATA binding protein 4)
- GSN (gelsolin)
- HDAC2 (histone deacetylase 2)
- HIF1A (hypoxia inducible factor 1 subunit alpha)
- HMOX1 (heme oxygenase 1)
- HRC (histidine rich calcium binding protein)
- IDH2 (isocitrate dehydrogenase (NADP(+)) 2)
- IGF1 (insulin like growth factor 1)
- ITPR2 (inositol 1,4,5-trisphosphate receptor type 2)
- LIF (LIF interleukin 6 family cytokine)
- MT2A (metallothionein 2A)
- NPR1 (natriuretic peptide receptor 1)
- PIK3CG (phosphatidylinositol-4,5-bisphosphate 3-kinase catalytic subunit gamma)
- PLD1 (phospholipase D1)
- PLD2 (phospholipase D2)
- POMC (proopiomelanocortin)
- PRKAA2 (protein kinase AMP-activated catalytic subunit alpha 2)
- PRKCZ (protein kinase C zeta)
- REN (renin)
- SHC1 (SHC adaptor protein 1)
- SLC2A4 (solute carrier family 2 member 4)
- SOD2 (superoxide dismutase 2)
- SOX4 (SRY-box transcription factor 4)
- SRC (SRC proto-oncogene, non-receptor tyrosine kinase)
- STAT3 (signal transducer and activator of transcription 3)
- TNF (tumor necrosis factor)
- TRPC1 (transient receptor potential cation channel subfamily C member 1)
- UCP2 (uncoupling protein 2)
- PLPP3 (phospholipid phosphatase 3)
- ROCK2 (Rho associated coiled-coil containing protein kinase 2)
- AKAP5 (A-kinase anchoring protein 5)
- GLRX3 (glutaredoxin 3)
- RBCK1 (RANBP2-type and C3HC4-type zinc finger containing 1)
- SIRT4 (sirtuin 4)
- CABIN1 (calcineurin binding protein 1)
- BAMBI (BMP and activin membrane bound inhibitor)
- TBX20 (T-box transcription factor 20)
- TRIM63 (tripartite motif containing 63)
- MYOCD (myocardin)
- FNDC5 (fibronectin type III domain containing 5)
- MIR125B2 (microRNA 125b-2)
- MIR21 (microRNA 21)

Score 0.1 to 0.3 (162):
AGTR1, ACE, RCAN1, MAPK1, CORIN, A2M, GRK3, SLC25A4, ANXA2, ANXA5, RHOA, ATP1A2, ATP5F1D, AVPR1A, BAD, CD38, CD44, COX5B, CYP11A1, CYP11B1, S1PR1, EP300, MTOR, HAS1, HAS2,
HSF1, IL6, ITGA3, LOXL1, LYN, MET, MMP2, MMP9, MYC, MYH6, MYH7, NDUFS3, NME1, NOS1, OPA1, PDGFRB, PLAU, PRKCD, PRKCE, PTEN, PYGM, RELA, RPS6KB1, S100A1, SLC8A1,
STAR, TGFB1, TIMP4, VLDLR, YY1, OGT, BECN1, APLN, HAND1, ATG5, TOMM70, PARP2, RAMP2, RAPGEF3, POSTN, PPARGC1A, ACOT2, SIRT1, ANKRD1, ERRFI1, TRPM4, ATG16L1, HDAC8, AGTRAP, HAMP,
MAP1LC3A, MIR30A, MIR30B, PRKAG2, ACADM, ACTA2, ADAR, BMP2, C1QBP, CDKN1C, CLIC2, CPT1A, CPT2, ELN, ESRRG, FBN1, FGF1, FOXE3, FUCA1, GAA, GBA1, GTF2I, HBB, HEXB, HFE,
IGF2, JUP, KCNJ8, KCNQ1, LAMP2, LBR, LIMK1, LOX, SMAD3, MAT2A, MYH11, MYLK, NAGA, NAGLU, NEU1, PEX7, PHYH, PLAGL1, PRKAR1A, PRKG1, PSMB8, RAF1, RFC2, SLC22A5, TGFB2,
TGFB3, TGFBR1, TGFBR2, TTR, CLIP2, ZIC3, MFAP5, DYSF, BAZ1B, CHST3, GTF2IRD1, FIG4, ABCC9, RNASEH2A, KCNQ1OT1, TREX1, SAMHD1, B3GAT3, SLC17A5, TBL2, COQ2, PAM16, VAC14, HYMAI, PDSS2,
ALPK3, IFIH1, GNPTAB, RNASEH2B, RNASEH2C, NEK9, TAPT1, H19, NHLRC2, LINC02694, SPRY4-AS1, H19-ICR

Score below 0.1, mostly text-mined (23):
ADM, SLC9A1, TNNI3, PARP1, CAMK2D, CRP, CYP11B2, GAB1, NFATC4, PPP3CB, MAPK3, ATXN7, SCN5A, STK11, THRB, TP53, VCAM1, VCL, HDAC4, AKT3, YWHAQ, LATS2, MYOZ2
